Curated Gene Ontology annotations of one organism
Evidence codes: EXP inferred from experiment; IDA direct assay; IMP mutant phenotype

L-tyrosine 2,3-aminomutase activity (molecular function, GO:0050368)
- cmdF (Tyrosine 2,3-aminomutase): enables, IDA PMID:19222035

ammonia-lyase activity (molecular function, GO:0016841)
- cmdF: enables, IDA PMID:19222035

histidine ammonia-lyase activity (molecular function, GO:0004397)
- cmdF: NOT enables, IDA PMID:19222035

monooxygenase activity (molecular function, GO:0004497)
- cmdE (Tryptophan 2-halogenase): enables, IMP PMID:16793524

tyrosine ammonia-lyase activity (molecular function, GO:0052883)
- cmdF: enables, EXP PMID:19222035

amino acid adenylylation by nonribosomal peptide synthase (biological process, GO:0043042)
- cmdD (Chondramide synthase cmdD): involved in, IDA PMID:16793524; involved in, IDA PMID:17545150

toxin biosynthetic process (biological process, GO:0009403)
- cmdD: involved in, IDA PMID:16793524; involved in, IDA PMID:17545150
- cmdF: involved in, IDA PMID:19222035
- cmdE: involved in, IMP PMID:16793524

Organism: Chondromyces crocatus
